# double-stranded RNA binding (GO:0003725)

Organism: Caenorhabditis elegans
Source: WormEnrichr library GO Molecular Function GeneRIF
Set type: genes linked to the term through PubMed papers that mention both

Genes (43):
- acn-1 (Inactive angiotensin-converting enzyme-related protein)
- adr-1 (A-to-I RNA editing regulator adr-1)
- adr-2 (Double-stranded RNA-specific adenosine deaminase adr-2)
- dcr-1 (Death-promoting deoxyribonuclease)
- drh-1 (Helicase ATP-binding domain-containing protein;RNA helicase)
- drh-3 (Helicase ATP-binding domain-containing protein)
- drsh-1 (Ribonuclease 3)
- eri-1 (3'-5' exonuclease eri-1)
- him-19 (FBD domain-containing protein)
- htp-3 (HORMA domain-containing protein)
- ife-2 (Eukaryotic translation initiation factor 4E-2)
- ins-33 (INSulin related)
- kvs-1 (BTB domain-containing protein)
- lin-14 (Protein lin-14)
- lin-28 (Protein lin-28)
- M57.2 (Geranylgeranyl transferase type-2 subunit alpha;Protein geranylgeranyltransferase type II)
- mps-1 (MiRP K channel accessory Subunit)
- mrg-1 (Mortality factor related protein 1)
- msh-5 (MutS protein homolog 5)
- mut-7 (Exonuclease mut-7)
- nrde-1 (Dynein regulatory complex subunit 7;SWIM-type domain-containing protein)
- nrde-2 (Nuclear exosome regulator NRDE2)
- nrde-3 (Nuclear RNAi defective-3 protein)
- nrde-4 (ANK_REP_REGION domain-containing protein)
- pash-1 (DRBM domain-containing protein)
- rde-11 (RNA interference defective protein 11)
- rde-12 (DEAD-box ATP-dependent RNA helicase rde-12)
- rde-2 (CABIT domain-containing protein;SH2 domain-containing protein)
- rde-4 (DRBM domain-containing protein)
- riok-1 (Serine/threonine-protein kinase RIO1)
- rnf-1 (RING-type domain-containing protein)
- rpap-3 (RNA polymerase II-associated protein 3)
- scc-3 (Cohesin subunit scc-3)
- sid-1 (Systemic RNA interference defective protein 1)
- sid-5 (Systemic RNA interference defective protein 5)
- smu-1 (Smu-1 suppressor of mec-8 and unc-52 protein)
- smu-2 (Smu-2 suppressor of mec-8 and unc-52 protein)
- stau-1 (DRBM domain-containing protein)
- tdp-1 (Tar DNA-binding protein homolog 1)
- tomm-70 (Mitochondrial import receptor subunit tomm-70)
- tsn-1 (Staphylococcal nuclease domain-containing protein 1)
- ttc-1 (TPR_REGION domain-containing protein)
- unc-13 (Phorbol ester/diacylglycerol-binding protein unc-13;Protein kinase C)
